cellular response to starvation
Dictyostelium discoideum, Gene Ontology annotations

Any process that results in a change in state or activity of a cell (in terms of movement, secretion, enzyme production, gene expression, etc.) as a result of deprivation of nourishment.

Identifier: GO:0009267
Parent terms: is a cellular response to nutrient levels; is a cellular response to stress; is a response to starvation
Child terms with annotated genes: cellular response to nitrogen starvation (7); aggregation involved in sorocarp development (185); cellular response to amino acid starvation (13); cellular response to glucose starvation (1); regulation of translational initiation in response to starvation (1)
Aspect: biological process
Evidence codes: IBA biological aspect of ancestor; IDA direct assay; IEP expression pattern; IMP mutant phenotype

Genes annotated directly (7):
- atg1 (ULK family protein kinase): involved in, IDA (part of chemotaxis to cAMP) PMID:39056773
- apm3 (clathrin-adaptor medium chain AP-3): acts upstream of or within, IMP PMID:20097741
- cafA (hypothetical protein): involved in, IEP PMID:37281249
- lvsB (BEACH domain-containing protein): acts upstream of or within, IMP PMID:20097741
- dia1 (hypothetical protein): acts upstream of or within, IEP PMID:16087752
- abpA (actin binding protein A): acts upstream of or within, IEP PMID:25887420
- sodC (superoxide dismutase): acts upstream of or within, IEP PMID:25887420

Genes annotated directly: involved in, IBA (8):
- pakA (PAKA subfamily protein kinase)
- pakB (PAKA subfamily protein kinase)
- pakC (PAKA subfamily protein kinase)
- pakD (PAKA subfamily protein kinase)
- ragA (Ras-related GTP-binding protein)
- ragC (Ras-related GTP-binding protein)
- raptor (HEAT repeat-containing protein)
- vps41 (7-fold repeat in clathrin and VPS proteins repeat-containing protein)

Further genes annotated to more specific terms (198):
pikA, DDB_G0275081, rasG, comF-2, gskA, tgrP1, carA-1, corA, lrrA, csbA, csbC, ctnB, adcC, atg5, ifkA, krsB, mrps4, tgrO2, tgrC1, tgrG1, gxcA, DDB_G0290491, krsA, DDB_G0268168, tgrK2,
plaA, erkB, adcB, rzpA, arpB, gxcDD, racB, abcG22, DDB_G0279427, tgrI1, cmfA, lst8, abcG19, tgrA3, DDB_G0289747, pdkA, pdeD, rasC, DG1106, abcG5, abcG7, tgrR1, DDB_G0292188, gpbA, abcG10,
allC, mekA, chcA, hbx5-2, pikD, grlB, tgrL1, abcG3, DG1105, triA, myoA, yakA, amiB, tgrB1, pdsA, abcG14, abcG9, phdA, abcF2, atg7, abcG4, DDB_G0275179, DDB_G0292056, mip1-2, cbpA,
tgrA4, ctxB, DDB_G0279487, srsA, abpE-2, tgrO3, abcG2, myoF, ptpB, tgrS1, erkA, cbpE, abcG21, ap1b1, padA, DDB_G0304683, DDB_G0280921, cdk5, tgrD1, darA, abcG11, abpE-1, gefA, abcG15, atg9,
ifkB, prkag, egeA, ifkC, mip1-1, comH, gpaD, pten, tgrC2, dagA, rac1B, nagB1, abcG16, abcG12, DDB_G0269670, DDB_G0281781, atg6A, tgrR2, piaA, tgrA1, gpgA, tgrI3, torA, adprt1A, abcG8,
DDB_G0280947, grlE, tgrH1, sodA, abcG17-2, cf45-1, DDB_G0269162, gtaC, gefB, atg8, DDB_G0271288, DDB_G0289561, abcG6, DDB_G0277071, cap, DDB_G0277257, tgrK1, tgrA5, ctxA, DDB_G0287757, DDB_G0293074, tgrA2, acaA, vmp1, tgrC4,
Dd5P4, mhcA, cln3, pykA, gpaB, carA-2, abcG18, cnrN, tgrC3, tgrO4, tgrI2, gadB, DDB_G0275815, DDB_G0267942, dmpA, DDB_G0293580, tgrQ1, csaA, dia2, abcG17-1, DDB_G0272038, stlA, srfB, DDB_G0288287, cadA,
hbx5-1, DDB_G0284807, tgrC5, limB, gefH, carC, PIPkinA, lmcB, tgrO1, mpl1, racF2, gnpda1, DDB_G0278393, DDB_G0277245, DDB_G0274743, atg6B, comF-1, dio3, cotC, cdk8, mybB, iplA, DDB_G0283065
